# vascular bud

Organism: Homo sapiens
Source: Harmonizome dataset TISSUES Text-mining Tissue Protein Expression Evidence Scores
Set type: tissue
Association: protein-tissue associations from automated text-mining of biomedical literature
Measurement: association by text-mining

An outgrowth of an existing vessel from which a new blood vessel arises. (BRENDA Tissue and Enzyme Source Ontology, BTO_0001644)

Genes (11):
PIWIL1, METTL13, PTK2B, CALD1, CD34, BMP4, HBA1, HBA2, VWF, ITGAM, ACP3
